Organism: Danio rerio
Source: Alliance of Genome Resources disease annotations
Evidence codes: IEA electronic annotation; TAS traceable author statement

Associated genes (1):
- ppox (protoporphyrinogen oxidase): implicated, TAS (t23572) PMID:18550261 | implicated via orthology, IEA based on HEM14 (Sce), PPOX (Hsa), Ppox (Mmu)

Disease: variegate porphyria
An autosomal dominant porphyria that is due to a deficiency of protoporphyrinogen oxidase (EC 1.3.3.4) in the LIVER, the seventh enzyme in the 8-enzyme biosynthetic pathway of HEME. Clinical features include both neurological symptoms and cutaneous lesions. Patients excrete increased levels of porphyrin precursors, COPROPORPHYRINS and protoporphyrinogen.
Identifier: DOID:4346
Synonyms: homozygous variegate porphyria; porphyria, South African type; porphyria variegata; PPOX deficiency; PPOX-related condition; protocoproporphyria
Parent terms: is a acute porphyria; is a Hepatic Porphyrias
